# Dense core granule membrane

Organism: Homo sapiens
Source: Enrichr library Jensen COMPARTMENTS
Set type: proteins located in a subcellular compartment
Resource: http://compartments.jensenlab.org/

Genes (11):
- NPS (neuropeptide S)
- PSEN1 (presenilin 1)
- PTPRN2 (protein tyrosine phosphatase receptor type N2)
- RAB27A (RAB27A, member RAS oncogene family)
- RPH3A (rabphilin 3A)
- STX1A (syntaxin 1A)
- STX6 (syntaxin 6)
- STXBP1 (syntaxin binding protein 1)
- SV2A (synaptic vesicle glycoprotein 2A)
- SYN1 (synapsin I)
- SYP (synaptophysin)
